Organism: Homo sapiens
Source: GTRD 20.06
Method: at least one ChIP-seq meta-cluster of the factor in the promoter, -1000 to +100 bp from the transcription start site

Bound genes (1144):
AC005332.1, AC005342.1, AC005944.1, AC006547.2, AC007405.2, AC007686.3, AC008569.1, AC008735.2, AC008760.2, AC008764.6, AC009133.4, AC009812.1, AC009948.2, AC010761.5, AC010997.5, AC011005.4, AC012313.7, AC012358.3, AC012645.4, AC013394.1, AC015849.2, AC016700.3, AC020765.2, AC022167.2, AC026803.2,
AC027644.3, AC048341.2, AC073263.2, AC079328.2, AC087392.5, AC093503.2, AC093512.1, AC100778.3, AC103691.2, AC104187.1, AC112907.1, AC115618.1, AC127024.5, AC134349.1, AC135050.5, AC135178.4, AC137630.3, AC139887.1, AC142472.1, AC211476.2, AC243585.2, AC245052.1, ACADVL, ACIN1, ACOT13,
ACSL3, ACTB, ACTG1, ACTN4, ACYP2, ADAP1, ADCY10P1, ADI1, ADM5, AF129408.1, AGBL2, AGPAT3, AHCY, AKAP8, AKIP1, AL008636.1, AL021707.3, AL021707.5, AL031432.3, AL080276.2, AL133346.1, AL135905.1, AL136172.1, AL137802.2, AL138762.1,
AL162274.2, AL353747.2, AL358781.1, AL360012.1, AL391834.2, AL392046.1, AL513190.1, AL583722.2, AL645941.3, AL662797.1, AL731571.1, AL928654.2, ALDOA, ALG5, AMDHD2, AMZ2, ANKRD12, ANKRD13D, ANKRD37, ANP32B, AP000769.2, AP001062.3, AP001160.3, AP001178.1, AP001453.1,
AP002478.2, AP003068.1, AP005329.3, AP006287.2, AP4M1, APEH, APOM, ARFGAP2, ARHGEF19, ARHGEF40, ARID1B, ARID3B, ARL6IP1, ARPC1A, ARPC1B, ARRDC3, ARSD, ATL2, ATN1, ATP1A1, ATP5MC3, ATP6V1A, ATXN7L3, AURKAIP1, AVIL,
AXIN2, B3GALT4, B3GALT9, B4GAT1, B4GAT1-DT, BAG6, BBS4, BCL2L1, BCL2L2, BCL2L2-PABPN1, BCL9L, BCLAF1, BHLHE40, BICRA, BICRA-AS2, BKGD, BMP2K, BOLA1, BOP1, BRD2, BRICD5, BSG, BTF3, BUB1, BX284668.6,
C11orf98, C12orf57, C14orf93, C16orf95, C16orf95-DT, C18orf32, C19orf48P, C5orf24, C6orf136, C8orf82, CACNG8, CACYBP, CAPN15, CAPNS1, CBL, CBX3, CBX5, CCAR2, CCDC106, CCDC17, CCDC34, CCND1, CCNL1, CCT8, CD24,
CD37, CD68, CDC42EP2, CDC42EP3, CDC6, CDCA5, CDH24, CERS5, CFAP68, CFL1, CHCT1, CHD2, CHD8, CHEK1, CHERP, CHMP2A, CHMP4A, CHPF2, CHTF8, CIRBP, CLASP1, CLDND2, CLK3, CLP1, CLTA,
CLTC, CMTM3, CNOT3, CNP, COMMD5, COPS3, COX19, COX20, COX4I1, CPAP, CREBZF, CREM, CRLF3, CSK, CSKMT, CSNK1D, CSNK1E, CSNK1G1, CSNK2B, CSRNP2, CUL4A, CXorf38, CYB5R2, CYRIB, CYTH2,
DALRD3, DANCR, DAZAP2, DCP1A, DCP1B, DDAH2, DDB1, DDIT4, DDIT4-AS1, DDOST, DDX17, DDX39B, DDX3X, DDX54, DDX59, DECR2, DENND2B, DEPDC1B, DEPDC5, DERL3, DHFR, DHRS11, DHX9, DIDO1, DKKL1,
DNAH10, DNAJA2, DNAJA2-DT, DNAJB14, DNAJC9-AS1, DNASE1, DNM1, DPY19L3, DPYSL2, DRC8, DSP-AS1, DTD1, DUSP6, DUT, DUT-AS1, DVL2, DYNLL1, DYNLL2, DYNLL2-DT, DYNLRB1, DYRK1B, EDC4, EEF1A1, EEF1AKMT1, EEF1D,
EFHC1, EIF1, EIF4A1, EIF4A2, EIF4A3, EIF5, EIF5A, ELF1, ELF2, ELL3, EMC8, EME2, ENOX2, ENSG00000141858, ENSG00000169093, ENSG00000170919, ENSG00000176912, ENSG00000181222, ENSG00000196295, ENSG00000200084, ENSG00000204055, ENSG00000205534, ENSG00000206417, ENSG00000206828, ENSG00000213888,
ENSG00000215154, ENSG00000226819, ENSG00000228175, ENSG00000228323, ENSG00000229947, ENSG00000230832, ENSG00000231566, ENSG00000232104, ENSG00000233396, ENSG00000233825, ENSG00000234771, ENSG00000237298, ENSG00000244513, ENSG00000244879, ENSG00000245322, ENSG00000245904, ENSG00000246334, ENSG00000247324, ENSG00000249152, ENSG00000253720, ENSG00000254692, ENSG00000254929, ENSG00000255198, ENSG00000255234, ENSG00000255432,
ENSG00000255513, ENSG00000257839, ENSG00000258010, ENSG00000258017, ENSG00000258529, ENSG00000258982, ENSG00000259970, ENSG00000260669, ENSG00000261071, ENSG00000261485, ENSG00000261717, ENSG00000261884, ENSG00000262434, ENSG00000262660, ENSG00000262879, ENSG00000263020, ENSG00000265008, ENSG00000265342, ENSG00000266283, ENSG00000267168, ENSG00000267278, ENSG00000267395, ENSG00000267477, ENSG00000267751, ENSG00000269038,
ENSG00000269054, ENSG00000269352, ENSG00000269403, ENSG00000269476, ENSG00000269968, ENSG00000270084, ENSG00000270604, ENSG00000271380, ENSG00000272205, ENSG00000272273, ENSG00000272524, ENSG00000272525, ENSG00000272647, ENSG00000272888, ENSG00000272911, ENSG00000275871, ENSG00000277041, ENSG00000277922, ENSG00000277967, ENSG00000277986, ENSG00000278217, ENSG00000279009, ENSG00000279041, ENSG00000279569, ENSG00000280129,
ENSG00000280987, ENSG00000281311, ENSG00000282988, EOGT, EPC1-AS1, EPC2, EPHA1, EPHX3, EPM2AIP1, EPN1, ERCC1, ERGIC3, ESRG, ESYT1, EXOSC6, EXOSC8, FAM117B, FAM13B, FAM174C, FAM193B, FAM20A, FAN1, FASN, FBXL14, FBXW2,
FBXW9, FDXACB1, FER, FGFR1, FLAD1, FLNA, FLOT1, FMC1, FMC1-LUC7L2, FOCAD-AS1, FPGS, FTSJ3, FTX, GABARAP, GABPB1, GAD1, GAL3ST4, GALE, GAPDH, GAREM2, GART, GAS5, GATA4, GATD1-DT, GCN1,
GDPD3, GEMIN6, GFPT2, GGA3, GLUL, GPANK1, GPATCH4, GPC4, GPX1, GPX4, GRB2, GRSF1, GRWD1, GSK3B, GSK3B-DT, GTPBP1, GZMM, H1-10, H1-3, H1-4, H1-5, H2AC10P, H2AC11, H2AC12, H2AC13,
H2AC14, H2AC16, H2AC17, H2AC20, H2AC21, H2AC6, H2AC7, H2AC8, H2AZ1, H2AZ2, H2AZ2-DT, H2BC10, H2BC11, H2BC12, H2BC13, H2BC14, H2BC16P, H2BC17, H2BC18, H2BC21, H2BC4, H2BC7, H2BC8, H3-3B, H3C10,
H3C11, H3C12, H3C4, H3C6, H4C1, H4C4, H4C8, HAND2, HAND2-AS1, HCG18, HDAC4, HDAC4-AS1, HERC1, HERPUD1, HES6, HEXIM1, HEXIM2, HIF1A, HIF1A-AS3, HIGD2B, HMGA1, HMGB1, HMGN1, HMGN2, HNRNPA1,
HNRNPA2B1, HNRNPC, HNRNPF, HNRNPH1, HNRNPH3, HNRNPU, HNRNPUL1, HSD17B1, HSD17B14, HSP90AA1, HSPA5, HSPA5-DT, HUS1, HUWE1, IAH1, ID4, IER2, IER5L, IL17RD, IMPDH2, ING1, ING5, INO80, INPP5E, INPP5K,
INTS10, ISCA1, ISG20L2, IST1, ISYNA1, JAKMIP1-DT, JMJD6, JMJD8, JSRP1, KAT8, KCNC3, KCNH2, KCNIP2-AS1, KCTD15, KCTD7, KDM5B, KDM8, KDSR, KDSR-DT, KGD4, KIF22, KIF7, KLC1, KLF2, KLF2-DT,
KLF7, KLHL35, KMT2D, KPNA2, KPNB1, KPNB1-DT, KRABD2, KRABD5, KRTCAP3, LAMA5, LARP7, LEAP2, LETM2, LHB, LINC00114, LINC00869, LINC00881, LINC01089, LINC01126, LINC03143, LOC100131496, LOC101927702, LOC101929270, LOC102724220, LOC105372430,
LOC124901355, LOC124903629, LOC124903780, LOC124904154, LOC124904695, LOC124907725, LPAR2, LRCH3, LRP2BP, LRP6, LRRC14, LSM5, LSR, LUC7L3, LYRM2, MAGED1, MALAT1, MAP3K11, MAP3K12, MASCRNA, MAT2A, MAT2B, MATR3, MAZ, MBD1,
MCL1, MCM7, MDP1, MEIS1, MEIS2, METTL23, METTL25B, MFGE8, MFSD11, MIB2, MICA, MIDN, MIF, MIR1225, MIR130AHG, MIR302A, MIR302C, MIR302D, MIR3143, MIR3153, MIR3187, MIR3190, MIR367, MIR3912, MIR4449,
MIR4492, MIR4512, MIR4530, MIR5087, MIR5188, MIR6728, MIR7-3HG, MIRLET7I, MLH1, MLLT10, MMACHC, MNMIP1, MPHOSPH9, MPV17, MRM1, MRPL12, MRPL20, MRPL28, MRPL53, MRPS27, MRPS28, MRPS34, MSH3, MSH4, MSL2,
MST1, MTA1, MTG1, MTG2, MTHFS, MTRF1L, MTRFR, MYADM, MYG1, MYH6, MYH9, MYL12A, MYL6, MYL7, MYO1C, NAA50, NANP, NAP1L1, NAT10, NEK8, NEU3, NFE2L3, NFKBIA, NID2, NINL,
NIT1, NKIRAS1, NOL7, NOP14, NOP2, NOP56, NOPCHAP1, NOTCH1, NPM1, NPM3, NR1H2, NRAS, NRAV, NSD1, NT5C, NUCLEOLIN, NUDT17, NUP54, NXF1, OAZ1, OAZ2, OGA, OIP5-AS1, ONECUT1, ORC6,
OVCA2, P2RY11, P4HA1, PABPC1L, PACS1, PAN3, PANX1, PATZ1, PCBP1-AS1, PCBP4, PCGF3, PCID2, PCIF1, PCNT, PDE4DIPP6, PDF, PDGFRA, PDHB, PDSS1, PFDN2, PFKFB3, PFKFB3-AS1, PFKP, PGLS, PGLS-DT,
PHACTR4, PHLDA1, PHLDB1, PHPT1, PHYKPL, PIDD1, PITPNA-AS1, PJVK, PKD1, PKD1-AS1, PKM, PKMYT1, PKP2, PLEKHG2, PLEKHN1, PLK3, PLPP5, PMF1, PMF1-BGLAP, PNISR, PNKP, PNRC1, PNRC1-DT, PNRC2, POFUT4,
POLDIP3, POLE, POLG, POLG2, POLR2C, POM121, POM121C, POMT1, POMZP3, POU2F1, PPFIA2, PPM1A, PPM1D, PPP1R14B-AS1, PPP1R35-AS1, PPP4R3A, PPP6R3, PRDX5, PRELID1, PRKAG1, PRKAR1A, PRKD2, PRKRA, PRKRIP1, PRMT1,
PRORSD1P, PRPF31, PRR4, PRR7, PRRC2A, PSIP1, PSMA1, PSMB10, PSMC5, PSMD12, PSMG1, PTMA, PTOV1, PTOV1-AS1, PTP4A1, PUM1, PUM2, PXN, PYGO2, QSER1, RAB1B, RAB24, RAB26, RAB33B, RABEP2,
RABGEF1, RABGGTB, RABL6, RACK1, RANGRF, RAP1GDS1, RBL1, RBM25, RBM3, RBPMS, RCC1, RCC2, RCC2-AS1, RCOR3, RECQL4, REEP3, REEP4, REX1BD, RFC4, RFX3, RHOBTB2-AS1, RHOF, RMI1, RN7SL525P, RNA5SP155,
RND3, RNF138, RNF225, RNH1, RNU1-1, RNU11, RNU12, RNU2-63P, RNU4-1, RNU4-2, RNU5A-1, RNU5A-8P, RNU5E-1, RNU5E-4P, RNU5E-6P, RNU6-826P, RNU7-1, RNVU1-15, RNVU1-19, RNVU1-21, RNVU1-22, RNVU1-27, RNVU1-28, RNVU1-3, RNVU1-4,
RNVU1-6, RPL10, RPL13, RPL13A, RPL14, RPL15, RPL17, RPL17-C18orf32, RPL22L1, RPL26, RPL27A, RPL3, RPL4, RPL5, RPLP2, RPS10, RPS10-NUDT3, RPS11, RPS14, RPS15, RPS15A, RPS19, RPS2, RPS3A, RPS6,
RPS6KB2, RPS9, RRM2, RSPH6A, RSRC1, RSRP1, RUFY1, RUSC1, SACK1E, SAE1, SBF1, SBNO1-AS1, SCGB3A2, SCN1B, SCRIB, SEC31A, SECISBP2, SELENOOLP, SELENOW, SEMA6A, SERPINB9, SET, SETD5, SETD6, SF1,
SFPQ, SFT2D1, SFXN5, SGF29, SGSM3, SH2B1, SH2B2, SIL1, SIRT7, SIX5, SLC15A4, SLC25A13, SLC25A36, SLC25A42, SLC26A6, SLC30A9, SLC35A2, SLC35B2, SLC35E2B, SLC38A2, SLC39A10, SLC3A2, SLC75A1, SLF2, SLFNL1,
SMAD6, SMAD7, SMG1P3, SMIM10L1, SMIM26, SNAPC5, SNHG12, SNHG25, SNHG8, SNORA10, SNORA16A, SNORA24, SNORA26, SNORA50C, SNORA57, SNORA64, SNORA70, SNORA78, SNORD100, SNORD104, SNORD116-9, SNORD118, SNORD12, SNORD12B, SNORD13,
SNORD33, SNORD34, SNORD35A, SNORD43, SNORD58A, SNORD58B, SNORD82, SNORD83A, SNORD83B, SNORD95, SON, SP3, SPACA6, SPATA32, SPATS2L, SPNS2, SPRY2, SPTAN1, SQSTM1, SRA1, SRCAP, SRCAP-AS1, SRRM2, SRRM2-AS1, SRSF2,
SRSF3, SRSF6, SRSF7, SS18, SSBP3, SSU72, STAG3L3, STARD7, STK26, STK33, STMN1, STUB1, STX10, SUMF2, SUMO1, SUOX, SYAP1, SYNCRIP, SYNRG, TAF10, TAF15, TAF1D, TALDO1, TBXT, TCAF1,
TCAIM, TDP2, TEAD2, TERB1, TERF1, THAP3, THBS3, THBS3-AS1, THOC5, THOC6, THUMPD3-AS1, TIGD5, TKFC, TLCD1, TM7SF2, TMEM170A, TMEM179B, TMEM33, TMEM39B, TMEM63A, TMSB4X, TNFRSF12A, TNFRSF25, TOB1-AS1, TOMM6,
TP53I11, TPI1, TPM1, TPM4, TPT1, TRAF4, TRIM28, TRIM37, TRIM39, TRIM65, TRIOBP, TSC22D1, TSHZ3, TSSC4, TTC19, TTC4, TTI2, TTN, TUFM, TWF2, TWF2-DT, TXNIP, TYMS, UBA2, UBAC2,
UBC, UBE2D3, UBE2S, UFSP1, ULK3, UNG, UPF3A, UQCRC1, USF2, USP1, USP11, USP22, USP32, USP34, USP34-DT, USP44, USP45, USPL1, UTP4, VARS2, VCL, VCP, VDAC2, VEGFB, VEZF1,
VPS28, VPS35, VWA7, VWCE, WBP4, WDR1, WDR18, WDR27, WNK4, WNT2, XBP1, XRN1, YIPF2, YJU2B, YPEL4, YTHDF2, YWHAZ, YY1, Y_RNA, Z93241.1, Z93930.2, ZBED8L, ZBTB10, ZBTB37, ZBTB4,
ZBTB9, ZC3H10, ZC3H4, ZC3H6, ZCWPW1, ZDHHC14, ZDHHC8, ZFAND5, ZFAS1, ZFHX2, ZFP36L1, ZFP36L2, ZFPL1, ZFPM1-AS1, ZFYVE21, ZNF121, ZNF143, ZNF143-AS1, ZNF213, ZNF213-AS1, ZNF23, ZNF292, ZNF337-AS1, ZNF33B, ZNF34,
ZNF367, ZNF398, ZNF417, ZNF577, ZNF580, ZNF581, ZNF587, ZNF598, ZNF649-AS1, ZNF653, ZNF655, ZNF668, ZNF687, ZNF724, ZNF775, ZNF821, ZSWIM7, ZWILCH, ZZZ3

Factor: SETD7 (SET domain containing 7, histone lysine methyltransferase)
